Organism: Homo sapiens
Source: Probes & Drugs

Targets (6):
- HTR2A (5-hydroxytryptamine receptor 2A): biochemical pActivity 5.49; cellular pActivity 8.29
- HTR2C (5-hydroxytryptamine receptor 2C): biochemical pActivity 5.82
- HTR2B (5-hydroxytryptamine receptor 2B): biochemical pActivity 7.86
- SLC6A4 (solute carrier family 6 member 4): biochemical pActivity 7.12
- TRPM8 (transient receptor potential cation channel subfamily M member 8): cellular pActivity 4.58
- SLC6A3 (solute carrier family 6 member 3): biochemical pActivity 6.32

Compound: PD094242
